Organism: Homo sapiens
Source: miEAA, miRPathDB GO Biological process mature

microRNAs (1):
hsa-miR-145-5p

microRNA set: dopamine biosynthetic process
